Set: Coronary Microvascular Dysfunction
Species: Homo sapiens
Database: Harmonizome dataset DisGeNET Gene-Disease Associations
Link: https://www.disgenet.org/browser/0/1/0/C3696962
Set type: disease
Association: gene-disease associations curated from genetic association studies
Measurement: genetic association by data aggregation from genome-wide association and other genetic association studies

Genes (14):
- ACE (angiotensin I converting enzyme)
- ADAM17 (ADAM metallopeptidase domain 17)
- CAD (carbamoyl-phosphate synthetase 2, aspartate transcarbamylase, and dihydroorotase)
- CAV1 (caveolin 1)
- CYP2C19 (cytochrome P450 family 2 subfamily C member 19)
- EDN1 (endothelin 1)
- ESR1 (estrogen receptor 1)
- FGFR3 (fibroblast growth factor receptor 3)
- IGF1 (insulin like growth factor 1)
- MTARC2 (mitochondrial amidoxime reducing component 2)
- NT5E (5'-nucleotidase ecto)
- SIRT3 (sirtuin 3)
- TNF (tumor necrosis factor)
- VEGFA (vascular endothelial growth factor A)
